Phenotype: Thoracic platyspondyly
Species: Homo sapiens
Database: Human Phenotype Ontology gene annotations
Description: A flattened vertebral body shape with reduced distance between the vertebral endplates affecting the thoracic spine.
Identifier: HP:0004592
Parent terms: is a Platyspondyly

Genes with this phenotype in their diseases (6):
- FLNB (filamin B): atelosteogenesis type I (OMIM:108720)
- LBR (lamin B receptor): regressive spondylometaphyseal dysplasia (OMIM:618019, 1/1)
- PLCB3 (phospholipase C beta 3): spondylometaphyseal dysplasia with corneal dystrophy (OMIM:618961, 2/2)
- MAX (MYC associated transcriptional regulator X): polydactyly-macrocephaly syndrome (OMIM:620712, 1/3)
- RSPRY1 (ring finger and SPRY domain containing 1): Progressive spondyloepimetaphyseal dysplasia-short stature-short fourth metatarsals-intellectual disability syndrome (ORPHA:457395, occasional)
- PRKG2 (protein kinase cGMP-dependent 2): acromesomelic dysplasia 4 (OMIM:619636, 1/2)
